isocitrate dehydrogenase complex (NAD+)
Homo sapiens, Gene Ontology annotations

Complex that possesses isocitrate dehydrogenase (NAD+) activity.

Identifier: GO:0045242
Parent terms: is a tricarboxylic acid cycle heteromeric enzyme complex; is a oxidoreductase complex
Aspect: cellular component
Evidence codes: IDA direct assay; IEA electronic annotation; IPI physical interaction

Genes annotated directly (3):
- IDH3A (isocitrate dehydrogenase (NAD(+)) 3 catalytic subunit alpha): part of, IDA PMID:14555658; IPI PMID:14555658; IDA PMID:28139779
- IDH3B (isocitrate dehydrogenase (NAD(+)) 3 non-catalytic subunit beta): part of, IDA PMID:14555658; IPI PMID:14555658; IEA
- IDH3G (isocitrate dehydrogenase (NAD(+)) 3 non-catalytic subunit gamma): part of, IDA PMID:14555658; IPI PMID:14555658; IDA PMID:28139779
